Organism: Homo sapiens
Source: Enrichr library ARCHS4 TFs Coexp
Set type: genes whose expression correlates most with the named gene across public RNA-seq samples
Resource: http://amp.pharm.mssm.edu/archs4

Genes (299):
THEMIS2, IRAK3, RASSF5, MYO15B, DEF6, ARHGAP27, ITGAX, LILRB2, EVI2B, LST1, NFKBID, PBXIP1, TMC6, PLEKHM1P1, FOSB, NRROS, TSC22D3, DOCK2, NFKBIA, CALCOCO1, PREX1, PIK3CD, CEBPD, NLRP3, LDLRAD4,
AMFR, MICAL1, BCL3, RASGRP2, FXYD5, ITGAL, FMO2, WIPF1, CASP8, RELA, BTG1, DBNL, SLC8B1, LCP2, SHKBP1, ITPRIP, ADPRH, AKNA, IRF1, KDM6B, CTC-432M15.3, SAMHD1, BHLHE40, FCGRT, NBEAL2,
PSD4, SBNO2, CCR6, UBA7, CD300LB, ARRDC2, ADGRE5, ATG2A, RGS14, TCIRG1, SUN2, CH507-42P11.8, TBC1D10C, SIPA1, BCL6, IL17RA, IL16, C11orf21, MEF2D, CFP, TRABD, INPP5D, KLF6, CYBA, DOCK8,
RGS19, ALOX5, SYNE3, EFHD2, APOL3, BTN3A1, AC093162.5, CTDSP1, JUND, ZFP36L1, NCR3, STAT6, ICAM3, MGAT1, RALGDS, KLF13, TREM1, KCNQ1, NR4A1, DNAH1, C19orf38, GADD45B, CD1D, ATF3, CCDC88B,
RAC2, SRSF5, APBB1IP, NLRC5, CD4, ARAP1, LILRB3, ARID5A, PARVG, SH3BP2, NCKAP1L, SOCS3, DENND1C, CDC42SE1, ERN1, NFKBIZ, CD302, RBL2, PIK3R5, FMNL1, MAP3K11, HCAR2, GLIPR2, LRCH4, BTG2,
SASH3, FOS, SH3BP1, KLF4, ZC3H12A, PIM3, CORO1A, FOSL2, CORO7, TMEM71, ADAM8, ARHGAP4, HLA-B, CFD, KDM2A, PTPN6, STXBP2, RP11-488L18.4, KRT89P, ACAP1, FES, GRK2, VSIR, MOB3A, FGD3,
JUN, TYROBP, GPR68, KRT86, PRKCH, EHBP1L1, CXCR4, P2RY8, RUNX3, NCR2, HLA-DMB, CSRNP1, TMEM127, CYTH4, DENND3, PIK3IP1, TAMALIN, ALPL, CCDC88C, FCHSD1, CXCL12, SPI1, IL10RA, PFKFB3, CSK,
ARHGAP9, IL4I1, DUSP2, MAP3K8, IL7R, RHOB, ATG16L2, CD300C, PER1, FGD2, DPEP2, ZAP70, SMAP2, RELT, TGFB1, SYTL1, NOD2, MYO1G, CYTH1, PSTPIP1, IER2, MYADM, ANKRD13D, ARSA, MYO1F,
CTD-2370N5.3, TMC8, PPP1R15A, BMAL1, C5AR1, ZNF276, RNF166, TRDC, PDE4B, PTPN22, ARRB2, TLE3, WAS, PLK3, MCL1, ADCY7, HCLS1, MAP3K3, JAML, TAGAP, FBRS, AHR, TNFRSF18, ACTBP6, TNFRSF1B,
FGR, TRADD, MAN2B1, NR4A2, LIMD2, HLA-DRB1, CIITA, TAPBPL, HLA-DQB1, AGER, CTD-3222D19.2, PLCB2, SNX20, RIN3, ABCA7, PTK2B, GIMAP6, PNRC1, MYO9B, TYK2, GPSM3, ZDHHC1, RARA, IRF9, RGCC,
CYTIP, STX11, AOAH, ARHGAP30, CD53, HLA-DPA1, KLF2, HLA-E, SH2B3, CD37, DPP7, CRTC2, LGALS9, NR4A3, STK17B, MPEG1, LSP1, IL2RB, PIM2, GGT5, TNFAIP3, PTPRE, TNFRSF14, LENG8, ELL,
RGS1, PRAM1, CEBPB, DUSP1, CICP14, PRKCD, GMIP, RASAL3, KLRB1, MYD88, OTUD1, ICOS, AKAP13, ARHGAP45, PHYKPL, CASP12, EML3, CLASRP, ARHGEF1, CD300LF, MYLIP, LAPTM5, ITGB2, MLLT6

Set: ZFP36 human tf ARCHS4 coexpression
